X-linked retinitis pigmentosa GTPase regulator (RPGR)
Therapeutic Target Database, clinical trial target

Gene: RPGR
Function: Could be a guanine-nucleotide releasing factor. Plays a role in ciliogenesis. Probably regulates cilia formation by regulating actin stress filaments and cell contractility. Plays an important role in photoreceptor integrity. May play a critical role in spermatogenesis and in intraflagellar transport processes (By similarity). May be involved in microtubule organization and regulation of transport in primary cilia.

Drugs by highest clinical status
Phase 3: BIIB112
Phase 2/3: BIIB-088
Phase 1/2: AGTC-501; AAV-RPGR
